# AV node cell to bundle of His cell signaling (GO:0086027)

Organism: Homo sapiens
Source: miEAA, GO Annotations indirect mature

microRNAs (5):
hsa-miR-3162-3p hsa-miR-4446-5p hsa-miR-4755-5p hsa-miR-5006-3p hsa-miR-6883-3p
